Curated Gene Ontology annotations of one organism
Evidence codes: IPI physical interaction

protein binding (molecular function, GO:0005515)
- btubA (Tubulin/FtsZ GTPase domain-containing protein): enables, IPI with UniProtKB:Q8GCC1 PMID:22162949
- btubB (Tubulin BtubB): enables, IPI with UniProtKB:Q8GCC5 PMID:22162949

Organism: Prosthecobacter dejongeii
